microRNA set: inner ear receptor cell stereocilium organization (GO:0060122)
Species: Homo sapiens
Database: miEAA, GO Annotations indirect mature

microRNAs (111):
hsa-miR-106a-5p, hsa-miR-106b-5p, hsa-miR-10a-5p, hsa-miR-1182, hsa-miR-1237-3p, hsa-miR-124-3p, hsa-miR-1248, hsa-miR-1252-5p, hsa-miR-1271-5p, hsa-miR-1273h-5p, hsa-miR-1470, hsa-miR-149-3p, hsa-miR-151a-3p, hsa-miR-17-5p, hsa-miR-1827, hsa-miR-183-5p, hsa-miR-193a-3p, hsa-miR-193b-3p, hsa-miR-196a-5p, hsa-miR-20a-5p, hsa-miR-20b-5p, hsa-miR-26b-5p, hsa-miR-296-3p, hsa-miR-30b-3p, hsa-miR-3124-3p,
hsa-miR-3125, hsa-miR-3140-3p, hsa-miR-3150b-3p, hsa-miR-3154, hsa-miR-3190-5p, hsa-miR-3192-5p, hsa-miR-331-3p, hsa-miR-335-5p, hsa-miR-339-5p, hsa-miR-33a-5p, hsa-miR-33b-5p, hsa-miR-3612, hsa-miR-3667-3p, hsa-miR-3675-3p, hsa-miR-3689a-3p, hsa-miR-3689b-3p, hsa-miR-3689c, hsa-miR-3916, hsa-miR-3938, hsa-miR-4286, hsa-miR-4287, hsa-miR-4311, hsa-miR-4435, hsa-miR-4446-5p, hsa-miR-4463,
hsa-miR-4469, hsa-miR-4492, hsa-miR-4498, hsa-miR-4499, hsa-miR-4505, hsa-miR-4511, hsa-miR-4667-3p, hsa-miR-4685-3p, hsa-miR-4694-5p, hsa-miR-4722-5p, hsa-miR-4728-5p, hsa-miR-4755-5p, hsa-miR-4768-5p, hsa-miR-4784, hsa-miR-4803, hsa-miR-5001-5p, hsa-miR-5006-3p, hsa-miR-5088-3p, hsa-miR-519a-3p, hsa-miR-519b-3p, hsa-miR-519c-3p, hsa-miR-519d-3p, hsa-miR-526b-3p, hsa-miR-548a-5p, hsa-miR-5787,
hsa-miR-642a-5p, hsa-miR-650, hsa-miR-670-5p, hsa-miR-6741-3p, hsa-miR-6779-5p, hsa-miR-6780a-5p, hsa-miR-6785-5p, hsa-miR-6799-5p, hsa-miR-6801-3p, hsa-miR-6808-5p, hsa-miR-6809-3p, hsa-miR-6810-3p, hsa-miR-6817-3p, hsa-miR-6833-3p, hsa-miR-6845-3p, hsa-miR-6859-5p, hsa-miR-6866-5p, hsa-miR-6867-3p, hsa-miR-6868-3p, hsa-miR-6870-3p, hsa-miR-6873-3p, hsa-miR-6875-3p, hsa-miR-6883-5p, hsa-miR-6885-3p, hsa-miR-6893-5p,
hsa-miR-7-5p, hsa-miR-7106-5p, hsa-miR-7110-3p, hsa-miR-7113-3p, hsa-miR-762, hsa-miR-769-5p, hsa-miR-7978, hsa-miR-877-5p, hsa-miR-93-5p, hsa-miR-940, hsa-miR-96-5p
